Organism: Homo sapiens
Source: Enrichr library Rare Diseases AutoRIF ARCHS4 Predictions
Set type: genes associated with a disease
Resource: https://amp.pharm.mssm.edu/geneshot/

Genes (200):
ABCC1 ACIN1 ADAR AGPAT3 AKT1 ANAPC2 ANXA11 AP5B1 APH1A ARAP1 ARHGEF11 ARHGEF18 ARHGEF2 ATXN1L ATXN2L ATXN7L3 BAG6 BAZ2A BLTP2 CABIN1 CARM1 CCAR2 CHMP4B CIC CLASRP
CLCN7 CLUH CMTR1 CNOT3 CPSF7 CSK CSNK1G2 CTDSP1 CTDSP2 CYTH1 DCAF15 DDX17 DENND4B DENND5A DHX38 DLST DNM2 DOT1L EHBP1L1 ELF4 ELL EML3 ENGASE ERF FAM120A
FAM53B FBRS FLII FOSL2 FOXO4 FURIN GAA GAK GATAD2A GCN1 GNAI2 GRAMD4 GRINA GRK2 H6PD HIRA HNRNPL HNRNPUL1 HNRNPUL2 HTT HUWE1 IGF2R IL4R ILRUN INPPL1
INTS1 ISY1-RAB43 KDM2A KDM5C KHNYN KLF13 KMT2B LAMP1 LENG8 LRCH4 MAN2B1 MAN2C1 MAPKAPK2 MCL1 MCM3AP MED25 MEF2D MFN2 MGAT1 MGRN1 MINK1 MLLT6 MOGS MYH9 MYO18A
MYO9B NBEAL2 NCOR2 NEURL4 NFE2L1 NFKB2 NOP9 NUCB1 NUMA1 OGDH OGFR PACS1 PACSIN2 PBX2 PCNX3 PHRF1 PLEKHM2 PNPLA6 POLR2A POM121 PPP1R12C PPP1R9B PPP6R1 PPP6R2 PPTC7
PRKACA PRPF8 PRR12 PRRC2A RAB35 RALGDS RAPGEF1 REXO1 RPTOR RXRA SBF1 SBNO2 SCAF1 SDF4 SEC16A SEPTIN9 SF1 SH3BP1 SH3BP5L SIRPA SKI SLC38A10 SMCR8 SMG5 SNRNP70
SP1 SRCAP SRRM2 STAT5B STAT6 STK40 SUN2 SUPT6H SYMPK SZRD1 TAOK2 TATDN2 TBC1D2B TCF20 TCIRG1 TEP1 TFE3 TFEB TGFB1 TGOLN2 TLN1 TMEM127 TMEM259 TMEM63B TNFRSF14
TNIP1 TPCN1 TRAPPC10 TRIM25 TRIP12 TRRAP TYK2 U2AF2 UBR4 UBTF UPF1 USF2 USP19 WDR81 WDTC1 WNK1 XAB2 ZC3H7B ZDHHC5 ZMIZ2 ZNF316 ZNF592 ZNF710 ZNF865 ZSWIM8

Gene set: Richter syndrome
